# IL1RAPL1

Organism: Homo sapiens
Source: Harmonizome dataset Pathway Commons Protein-Protein Interactions
Set type: interacting protein
Association: protein-protein associations from low-throughput or high-throughput protein-protein interaction data
Measurement: association by data aggregation

interleukin 1 receptor accessory protein-like 1. The protein encoded by this gene is a member of the interleukin 1 receptor family and is similar to the interleukin 1 accessory proteins. It is most closely related to interleukin 1 receptor accessory protein-like 2 (IL1RAPL2). This gene and IL1RAPL2 are located at a region on chromosome X that is associated with X-linked non-syndromic mental retardation. Deletions and mutations in this gene were found in patients with mental retardation. This gene is expressed at a high level in post-natal brain structures involved in the hippocampal memory system, which suggests a specialized role in the physiological processes underlying memory and learning abilities. [provided by RefSeq, Jul 2008] (NCBI Entrez Gene Database, 11141)

Genes (32):
MUC2, CD59, SH3BGRL2, DAB2, PLEKHA6, GNAI2, CLINT1, EPS8, SVIL, LGALS4, CEP170, PLD2, NCS1, MUC13, AP1B1, HCLS1, ATP2A3, HSPA9, ATAD3A, EPCAM, REPS1, SORL1, MS4A5, CLTA, FLOT2,
SNX9, TMOD3, GNA11, LRRFIP2, TPM3, CDH1, CFTR

Link: http://www.ncbi.nlm.nih.gov/gene/11141
